# GNAQ

Organism: Homo sapiens
Source: Enrichr library BioPlex 2017
Set type: proteins that physically interact with the named protein or belong to its complex
Resource: http://bioplex.hms.harvard.edu/

Genes (30):
TMEM185A, PCDHGC3, CCNL2, P2RY8, HOXB5, ATG3, GNG4, SLC25A41, MED21, SPRED2, ZNF843, GJB7, C1QL4, S1PR2, TIGD5, CIMAP3, DUSP22, TAS2R7, SLC16A14, FGB, NUFIP1, FYTTD1, KIFAP3, DNAAF2, DGUOK,
S1PR1, RNF111, EXOC6, GNG3, ISG20
